Organism: Bos taurus
Source: Gene Ontology annotations
Aspect: biological process
Evidence codes: IBA biological aspect of ancestor

Genes annotated directly (1):
- DBH (dopamine beta-hydroxylase): involved in, IBA

GO term: behavioral response to ethanol
Any process that results in a change in the behavior of an organism as a result of an ethanol stimulus.
Identifier: GO:0048149
Synonyms: behavioural response to ethanol
Parent terms: is a adult behavior; part of response to ethanol
